Gene set: hsa-miR-1972
Species: Homo sapiens
Database: Harmonizome dataset TargetScan Predicted Conserved microRNA Targets
Description: microRNA 1972-1. microRNAs (miRNAs) are short (20-24 nt) non-coding RNAs that are involved in post-transcriptional regulation of gene expression in multicellular organisms by affecting both the stability and translation of mRNAs. miRNAs are transcribed by RNA polymerase II as part of capped and polyadenylated primary transcripts (pri-miRNAs) that can be either protein-coding or non-coding. The primary transcript is cleaved by the Drosha ribonuclease III enzyme to produce an approximately 70-nt stem-loop precursor miRNA (pre-miRNA), which is further cleaved by the cytoplasmic Dicer ribonuclease to generate the mature miRNA and antisense miRNA star (miRNA*) products. The mature miRNA is incorporated into a RNA-induced silencing complex (RISC), which recognizes target mRNAs through imperfect base pairing with the miRNA and most commonly results in translational inhibition or destabilization of the target mRNA. The RefSeq represents the predicted microRNA stem-loop. [provided by RefSeq, Sep 2009] (NCBI Entrez Gene Database, 100302243)
Link: http://www.targetscan.org/cgi-bin/targetscan/vert_70/targetscan.cgi?mirg=hsa-miR-1972
Set type: microRNA
Association: target gene-microRNA associations predicted using conserved miRNA seed sequences
Measurement: association by computational motif search

Genes (315):
WIF1, PRKACB, NRDC, CTC1, COQ10A, DOP1A, SLC39A7, PTPRJ, RPRML, USP9X, LYPD6, WDPCP, NDC1, GNGT2, SNX11, JPH2, FJX1, HOGA1, SLC17A7, TEX14, SMIM14, DDX17, DLG1, UQCC1, CYP27B1,
SCARF2, ENPP5, TMEM234, ATP6AP1, PHYHIP, SNTA1, TMEM239, DHDDS, SLC22A23, RSPO4, SCN3B, EPB41L1, USP2, SLC41A3, TMEM132B, TMEM198, KDF1, FAM120C, C10orf105, MEIS1, APCDD1, ZBTB44, ENO2, TRIM28, TNFRSF8,
COL8A2, STBD1, ACTR1A, DUSP7, XPO7, CKAP2L, MAP3K14, MLLT6, ARHGEF11, PTMA, ZDHHC9, CDH2, EPHA2, NPTXR, PDXP, MIEF1, SENP2, ADCYAP1R1, TASOR, MR1, GNAT1, GCC1, CRKL, NPNT, GAS2,
CTNNB1, SUMO1, USP51, SLC25A22, CENPBD1P, FMR1, P2RY2, PHLDB3, COL13A1, ING4, TACC1, LHX8, AK1, DCUN1D3, CSMD1, F13A1, MMGT1, MED20, ALX4, RCOR2, HOXA10, SLC66A2, VGLL4, ADCY6, AMER1,
BLCAP, TP53, BAZ1A, SLC16A1, CLEC4F, CKB, LASP1, KCTD11, CISD1, PRR29, RCOR3, NLN, ZMYND11, HDGF, CHRNB2, FOXN3, CNNM1, SLC41A1, HEG1, TENT4A, SEC14L2, SLITRK4, KIF5B, QTMAN, ERICH4,
KCNH5, POU3F2, NPAS3, SIAH2, HHIPL1, MTMR9, BAZ2B, ASIC1, RTL5, RGL1, EDA, LMNB2, CPA4, MDGA2, NTNG1, KIAA1549L, MAP6, NOB1, MICAL3, ATG16L2, SEMA4F, SSR1, AEN, COG5, USP34,
SPPL3, PTPRT, TMEM97, IGLON5, RDH16, PRKCA, STIM1, CALML4, ZDHHC22, KCNJ10, CHST15, NKD1, MAPK9, SLC6A2, PLA2G4E, DLG4, ANKRD52, SSR3, EPHA10, SLC30A3, SYT9, USP27X, SLC6A7, USB1, SMG1,
SLC35C1, ZDHHC18, LINC02898, DIAPH1, PDCD6IP, SLC19A2, MAP3K2, TMEM158, ACVRL1, PCDH10, DEF6, CALM3, TXLNG, ACTN4, CHTF8, RETREG3, SYN2, TCF15, MCTS1, BAHD1, ZMYM3, ZBTB7B, OSER1, BCL2L1, ALG9,
RGS6, INHBB, VWA5B1, NEO1, FGF9, SNX30, ZFAND5, GPR3, WTAP, MRPS16, MAP4, PDLIM4, JADE1, TUFM, SEMA4C, TPBGL, GPR68, ZNF346, HIP1R, MYLK2, IGF2BP1, GNG12, STRN, CABP7, GRIN1,
TTC4, PEG10, SNPH, LCNL1, ARIH2, DDX41, TNS2, PPARD, LIMD2, CDC50B, PCDH7, FGF14, GGA2, VCP, RAI1, ARF3, NXPH4, SOCS7, FBXL20, SAMD10, LAPTM5, PTP4A1, DDX6, GGACT, RASGEF1C,
ATG7, ZC3H12C, EFNB3, LRTOMT, PDSS2, PDGFRB, IVD, RAB4B, SPRY3, ADORA2A, NUFIP2, LHFPL4, DDN, ARHGDIA, ITGB3, ST6GAL1, PTPN5, CTNND1, CBX7, EXTL1, SLC6A6, PPP1R9B, TAP2, MTCL3, CYB5R3,
HPSE2, FMN1, LUZP1, CRY2, LDLRAD2, ERLIN1, AMOT, ANKS4B, UBE2Q1, FZD4, PLEKHM1, ZCCHC14, RRP15, FAM199X, ZNF319, TFDP2, CDK6, SHROOM4, NCS1, RLIM, C6orf89, ETNK1, NOL4L, ABHD2, EEF2K,
TMEM127, ZKSCAN2, TFCP2L1, ORAI2, RGMA, OPA3, TNNI1, NSL1, ZNF445, SLC25A15, WASF2, VASH1, GLIS2, ZDHHC3, MTF1
